Organism: Schizosaccharomyces pombe
Source: PomBase single-locus phenotype annotations

Genes whose perturbation gives this phenotype (2):
- ras1 (GTPase Ras1): ras1-val17 (amino_acid_mutation, Not assayed or wild type, Other) PMID:24147005; ras1-S22N (amino_acid_mutation, Not assayed or wild type, Other) PMID:24147005
- mam2 (pheromone p-factor receptor Mam2): mam2delta (deletion, Other) PMID:24147005

Phenotype: abolished protein localization to cell periphery during nitrogen starvation
A cell phenotype in which the localization of a protein to the cell periphery does not occur when the cell is subject to nitrogen starvation.
Identifier: FYPO:0006534
Synonyms: abolished protein localisation to cell periphery during nitrogen starvation; abolished protein localization to cell periphery during nitrogen depletion; abolished protein localization to cell periphery during nitrogen deprivation; protein localization to cell periphery abolished during nitrogen starvation
Parent terms: is a abnormal protein localization to cell periphery
